Gene set: posterior lateral line neuromast primordium migration
Species: Danio rerio
Database: FishEnrichr library Phenotype GeneRIF Predicted zscore
Set type: genes predicted for the term from their co-expression with genes already linked to it

Genes (76):
- ajuba (ajuba LIM protein)
- akap12b (A-kinase anchoring protein 12b)
- akt2 (AKT serine/threonine kinase 2)
- alcamb (activated leukocyte cell adhesion molecule b)
- amotl2a (angiomotin like 2a)
- arf1 (ARF GTPase 1)
- bmp2b (bone morphogenetic protein 2b)
- bms1 (BMS1 ribosome biogenesis factor)
- cdx4 (caudal type homeobox 4)
- cemip2 (cell migration inducing hyaluronidase 2)
- cers2b (ceramide synthase 2b)
- crabp2b (cellular retinoic acid binding protein 2, b)
- ctnna1 (catenin alpha 1)
- cxcl12b (C-X-C motif chemokine ligand 12b)
- cyp26a1 (cytochrome P450 family 26 subfamily A member 1)
- dld (deltaD)
- dlx2a (distal-less homeobox 2a)
- dlx3b (distal-less homeobox 3b)
- dvl2 (dishevelled segment polarity protein 2)
- ednraa (endothelin receptor type Aa)
- efnb2b (ephrin B2b)
- elavl1a (ELAV like RNA binding protein 1a)
- ephb4b (eph receptor B4b)
- etv4 (ETS variant transcription factor 4)
- fbl (fibrillarin rRNA 2'-O-methyltransferase)
- fgfr1a (fibroblast growth factor receptor 1a)
- foxc1a (forkhead box C1a)
- frem1b (Fras1 related extracellular matrix 1b)
- fzd2 (frizzled class receptor 2)
- fzd7a (frizzled class receptor 7a)
- fzd7b (frizzled class receptor 7b)
- gar1 (GAR1 ribonucleoprotein)
- gli2a (GLI family zinc finger 2a)
- gpc4 (glypican 4)
- greb1 (growth regulating estrogen receptor binding 1)
- gsc (goosecoid)
- her1 (hairy-related 1)
- hes1 (hes family bHLH transcription factor 1)
- hmcn2 (hemicentin 2)
- id1 (inhibitor of DNA binding 1, HLH protein)
- igf2bp1 (insulin like growth factor 2 mRNA binding protein 1)
- ism1 (isthmin 1)
- jam3b (junctional adhesion molecule 3b)
- krt8 (keratin 8)
- lama1 (laminin subunit alpha 1)
- lamb1a (laminin subunit beta 1a)
- lfng (LFNG O-fucosylpeptide 3-beta-N-acetylglucosaminyltransferase)
- meox1 (mesenchyme homeobox 1)
- metap2b (methionyl aminopeptidase 2b)
- msgn1 (mesogenin 1)
- net1 (neuroepithelial cell transforming 1)
- nog1 (noggin 1)
- nucleolin (nucleolin multifunctional protein)
- pard6gb (par-6 family cell polarity regulator gamma b)
- plod1a (procollagen-lysine, 2-oxoglutarate 5-dioxygenase 1a)
- rarab (retinoic acid receptor, alpha b)
- rbm24a (RNA binding motif protein 24a)
- rbmx (RNA binding motif protein X-linked)
- ror2 (receptor tyrosine kinase-like orphan receptor 2)
- ryk (receptor like tyrosine kinase)
- sae1 (SUMO1 activating enzyme subunit 1)
- sec31a (SEC31 homolog A, COPII coat complex component)
- six1b (SIX homeobox 1b)
- smarca4a (SWI/SNF related BAF chromatin remodeling complex subunit ATPase 4a)
- smo (smoothened, frizzled class receptor)
- snai1a (snail family zinc finger 1a)
- ssrp1a (structure specific recognition protein 1a)
- sulf1 (sulfatase 1)
- tfap2a (transcription factor AP-2 alpha)
- tfap2c (transcription factor AP-2 gamma (activating enhancer binding protein 2 gamma))
- vangl2 (VANGL planar cell polarity protein 2)
- wls (Wnt ligand secretion mediator)
- wnt5b (wingless-type MMTV integration site family, member 5b)
- yap1 (Yes1 associated transcriptional regulator)
- ybx1 (Y box binding protein 1)
- zbtb16a (zinc finger and BTB domain containing 16a)
